Transcription factor: GRHL2 (grainyhead like transcription factor 2)
Species: Homo sapiens
Database: ChEA3 tissue library, colon
Content: genes co-expressed with the factor in samples of this tissue

Co-expressed genes (300):
CAAP1, STAM2, OXNAD1, RP11-77K12.1, GSS, RETREG3, C1orf210, RSBN1L, MFSD8, NUDT16L2P, PLPP6, ZNF226, PRSS3, DCAF6, PRR15L, TMED5, CCNT2, FSAF1, RP11-255H23.2, PKN2, RPH3AL, ATP23, GPR160, ZNRF2, RP11-849H4.2,
TENT2, METTL14, ATF1, RP11-244H3.4, NDUFC2-KCTD14, C9orf152, ZFP64, COPS5, MARCHF3, PLPBP, TRIP4, POMK, ANKMY1, SQOR, TMLHE, PCTP, BBS1, SMIM15, CCL15-CCL14, SLC39A11, TBC1D31, BOLA3, ATP5PF, METAP1, ABCC11,
PIP4K2C, SUCLG1, OGDH, RP11-20I23.3, PDSS2, OTUB1, NDUFA7, DOP1A, ATAT1, CUX1, ZNF507, POLR2I, NPHP3-ACAD11, AIFM2, COX6C, SLC29A3, TMEM183A, RP4-613B23.5, ZNF606, CAMTA1, GPR35, COG1, SPA17, RP11-80H5.5, PEX14,
EMC4, FARS2, F8A3, PIBF1, RP11-371E8.4, SYNJ2BP-COX16, C14orf119, ABHD14B, KRT8, ECD, ZNF232, GTF2E1, CHMP6, ZCCHC10, TSLIG1, PIN1, RNF5, DDX20, MRFAP1L1, MCEE, AUP1, BRME1, RP5-874C20.8, CCDC159, GALT,
BLOC1S4, NXPE4, ATOH1, TMSB4XP4, COMMD7, DR1, MANSC1, MRPL43, CEBPG, RP11-561C5.4, SPRTN, AC104532.2, ZBTB7C, IQSEC2, DNAJC15, WASH3P, SDAD1, ABHD13, LRRC24, RAB2A, SIDT1, HOXA3, SIRT7, NBR2, BFAR,
ORC3, MAT2B, H2BC7, ALDH2, INTS4, GAL3ST2, RNPC3, PTPDC1, AC011513.3, TTC17, CWC22, AP3S2, PIK3R2, ISCA1, FPGT, B3GNT8, GATB, CTC-487M23.8, LONRF3, COA4, PSMD10, EXOSC3, NOL7, RP11-196G11.1, TMEM69,
ADGRF3, TMEM143, CCDC7, ZNF576, C19orf67, GARIN5A, PROM1, H2BC4, DMAC1, RP11-1134I14.2, DTNBP1, AL358852.1, IFT74, TMEM98, ZNF706, C10orf95, SMIM19, ABHD11, TMEM187, SPIDR, TTC33, ALDH3A2, DNAJC17, SH3BGRL3, CDPF1,
TIGD2, OST4, PPDPF, GMCL1, ERCC8, MKRN2OS, TCHP, SOCS4, C19orf53, SLC25A15, YIPF2, DHRS4, RAD51B, PPP1R7, POU2F1, AC004980.7, ANO7L1, MRPL34, NHSL1, NDUFA12, TMEM230, RP1-169K13.3, KGD4, NDUFB6, FKBP2,
NDUFA10, ATP5MJ, C8orf82, SFXN5, RP11-474G23.1, CBLC, REEP4, ZNF687, ACOT8, DPY19L2P3, TDRD7, LINS1, COPE, CEACAM1, UBE2L5, RPS27L, RPP25L, PMF1-BGLAP, NSUN7, ATP6AP1, METTL15, AC241585.1, SLC35E2A, PDCL3, OSGIN1,
CISD1, B3GNT6, CDKAL1, ARL6IP6, PIGR, PEX16, UBA5, SDHAF4, AK8, DCAKD, DFFB, RP11-26J3.4, LGALS3, EIF2B1, GPR39, CALML4, H4C5, TRMT2B, ANAPC10, BTD, NELFE, UFM1, ITM2C, TTLL4, NAA16,
SOX30, GALNT8, SSH3, CRB3, NDUFA3, MMEL1, STK16, GTF3C5, ALG6, SGSM3, ETFRF1, C14orf93, PBDC1, PIGF, CDADC1, NDUFB10, USP30, ZFR, CYP39A1, LXN, SARNP, ACADM, RBIS, SMAP1, ARID4B,
ZNF691, NDC1, SPTLC1, ATXN1, RBX1, ZNF282, CASZ1, TAPBP, ZSCAN16, MTG1, CTD-2105E13.6, ANKS4B, CAPN13, COA3, PRXL2B, GCNT3, BORCS8-MEF2B, ATP5IF1, POLE2, DHRS4L2, MED7, NMNAT3, GOLGA7, NGEF, SPRYD4
